Organism: Homo sapiens
Source: miEAA, NPInter mature

microRNAs (66):
- hsa-miR-26a-2-3p
- hsa-miR-625-3p
- hsa-miR-876-3p
- hsa-miR-1193
- hsa-miR-6766-3p
- hsa-miR-301b-3p
- hsa-miR-301a-3p
- hsa-miR-373-3p
- hsa-miR-767-3p
- hsa-miR-454-3p
- hsa-miR-487a-3p
- hsa-miR-507
- hsa-miR-30d-3p
- hsa-miR-371a-3p
- hsa-miR-3190-5p
- hsa-miR-452-3p
- hsa-miR-133a-3p
- hsa-miR-501-3p
- hsa-miR-891b
- hsa-miR-3119
- hsa-miR-432-3p
- hsa-miR-1284
- hsa-miR-30e-3p
- hsa-miR-3167
- hsa-miR-30b-3p
- hsa-miR-133b
- hsa-miR-195-3p
- hsa-miR-587
- hsa-miR-607
- hsa-miR-557
- hsa-miR-19a-3p
- hsa-miR-1297
- hsa-miR-16-2-3p
- hsa-miR-206
- hsa-miR-4318
- hsa-miR-30c-1-3p
- hsa-miR-382-3p
- hsa-miR-26b-3p
- hsa-miR-433-3p
- hsa-miR-4295
- hsa-miR-1-3p
- hsa-miR-219a-1-3p
- hsa-miR-30a-3p
- hsa-miR-577
- hsa-miR-545-3p
- hsa-miR-502-3p
- hsa-miR-548d-3p
- hsa-miR-3140-3p
- hsa-miR-296-3p
- hsa-miR-200b-3p
- hsa-miR-137-3p
- hsa-miR-31-3p
- hsa-miR-659-3p
- hsa-miR-708-3p
- hsa-miR-19b-1-5p
- hsa-miR-590-3p
- hsa-miR-4782-3p
- hsa-miR-182-3p
- hsa-miR-802
- hsa-miR-3163
- hsa-miR-568
- hsa-miR-4282
- hsa-miR-410-3p
- hsa-miR-3200-3p
- hsa-miR-656-3p
- hsa-miR-483-3p

microRNA set: AHR
